ZNF580 human tf ARCHS4 coexpression
Homo sapiens, Enrichr library ARCHS4 TFs Coexp

Set type: genes whose expression correlates most with the named gene across public RNA-seq samples
Resource: http://amp.pharm.mssm.edu/archs4

Genes (299):
ABCC6 ZNF358 NOP53 FKBP2 AC004453.8 ZNF524 TAF1C RPL17P44 MRPS34 LAGE3 NENF RGL2 CIC UVRAG NAPA FBXL19 KLHL17 MZF1 UBE2M ZDHHC8 ZNF598 POLD4 ARL8A PTOV1 FASTK
RP11-621K7.1 TAB1 STX10 PDLIM2 AC012314.4 SELPLG MICB AP5Z1 RP11-9E13.4 HEBP2 PPP4C RPS12P5 CC2D1A RNASEK LIME1 RPL19P14 AC012314.6 CRTC2 CENPB LIMK1 SLC2A4RG CBY1 RFNG STAG3 ZNF329
RAB4B PKN1 ZNF787 SCAF1 KLF16 TLE5 RPLP2 REXO1 FZR1 ZNF316 AC107983.4 BTBD2 TKFC MAZ PRR14 YIPF2 CAPNS1 SNX21 NAA16 IL24 SLC25A11 NPDC1 LYSMD4 ATP6V0C SELENOO
TRIM14 FO538757.1 INO80E CTD-2248H3.1 RPL36 SNAPC4 DLGAP4 LENG9 PRAF2 GADD45GIP1 DPP7 ARHGDIA TMEM129 RPUSD1 MRPL41 GNL1 MRPL23 RPL12P12 ZNF865 RP1-292B18.1 ERF FBXL6 PELI3 PPDPF CCDC106
RBM42 RPS9 PREB MBD3 RPSAP43 H1-10 IDUA VEGFB CORO7 PPP1R12C CD37 LYLDT1 JMJD8 GUCY1B2 C2CD4D UBALD1 PTGES2 RPL13A TSR3 AC012314.2 TBKBP1 RAVER1 RPSAP11 TMEM259 ZBTB45
BRI3 SNRNP70 MEPCE DPH7 EPN1 MAP2K7 SMG6 CTDNEP1 CLPP RP11-77K12.1 MAP1S ALKBH6 RP11-346D6.4 FIZ1 HCFC1R1 NME4 CTXN1 HIC1 MRPL12 RPS2 GZMM USF2 ATP5F1D RFX1 COPE
PIGQ TRABD RPL5P30 ATXN2L EIF5B STUB1 HINT2 NME3 HSD11B1L CXXC1 C11orf98 RAB11B ANKRD11 GNB2 NOC4L CLASRP PACS1 STAG3L1 CIRBP RHOT2 DCAF15 PRR7 MRPL4 MAP2K2 CBFA2T3
RPL24P4 PTMAP3 SRSF9 RTL8C CHRNE ABCA7 RPL23AP29 RUVBL2 UBALD2 SH2B1 FBRSL1 PARD6G TSC22D4 GPR137 RPSAP10 RPS18P9 U47924.6 SF3A2 TMUB1 TAF10 AC012314.1 PRKD2 RPL29P33 RPL18AP16 AKT1S1
WASH6P KRI1 RPL24P7 ZNF205 RPL10AP6 DHX40 EHMT2 MTA1 SCAND1 ARL14EP RPL18 SSBP4 CSK RP11-597D13.7 RPL13 RP11-464D20.2 RPL5P34 AURKAIP1 RPS15 INAFM1 AC008914.1 TGFB1 GRINA DDX20 IRF2BP1
CIAO2B AC073264.10 RP11-244J10.1 LMF2 FAM174C TBCAP1 RNF4 NME2P1 TECRP1 CCDC85B PGLS ZNF768 RPL4 EIF3G BBLN NDOR1 SRM OGFR CATSPERH NELFB NICOL1 MAGEA10 SLC75A1 EMD RP11-234N17.1
MXD4 GSK3A PRR12 TUFM RPS12P21 AC090498.1 TELO2 NFKBID EGLN2 TBC1D17 RUBCNL ARL6IP4 FBRS RPL12P10 RPL32P1 CFAP410 AC012314.5 IRF3 RPL28 AC012314.3 GLI4 JOSD2 EML3 MED15 RPL26P19
AC074019.2 RNPEPL1 SLC26A8 JUND CNOT3 SLC12A9 MZT2B HDAC10 RP11-356M20.2 ANAPC2 AC018738.2 DUS1L RIPOR1 RP11-524O24.2 POLR2E RP11-345K20.2 CD2BP2 MRNIP RPL26P37 PPP6R1 RNF126 PLA2G6 METTL26 PHF12
